# PRKCE

Organism: Homo sapiens
Source: Harmonizome dataset KEA Substrates of Kinases
Set type: kinase
Association: substrate-kinase associations from low-throughput or high-throughput phosphoproteomics data
Measurement: association by data aggregation

protein kinase C, epsilon. Protein kinase C (PKC) is a family of serine- and threonine-specific protein kinases that can be activated by calcium and the second messenger diacylglycerol. PKC family members phosphorylate a wide variety of protein targets and are known to be involved in diverse cellular signaling pathways. PKC family members also serve as major receptors for phorbol esters, a class of tumor promoters. Each member of the PKC family has a specific expression profile and is believed to play a distinct role in cells. The protein encoded by this gene is one of the PKC family members. This kinase has been shown to be involved in many different cellular functions, such as neuron channel activation, apoptosis, cardioprotection from ischemia, heat shock response, as well as insulin exocytosis. Knockout studies in mice suggest that this kinase is important for lipopolysaccharide (LPS)-mediated signaling in activated macrophages and may also play a role in controlling anxiety-like behavior. [provided by RefSeq, Jul 2008] (NCBI Entrez Gene Database, 5581)

Genes (48):
- ACTB (actin beta)
- ADAM17 (ADAM metallopeptidase domain 17)
- ADAP1 (ArfGAP with dual PH domains 1)
- AICDA (activation induced cytidine deaminase)
- ATF2 (activating transcription factor 2)
- BAD (BCL2 associated agonist of cell death)
- BRAF (B-Raf proto-oncogene, serine/threonine kinase)
- CHAT (choline O-acetyltransferase)
- CREB1 (cAMP responsive element binding protein 1)
- CTNND1 (catenin delta 1)
- FBXW7 (F-box and WD repeat domain containing 7)
- FGFR1 (fibroblast growth factor receptor 1)
- GABRG2 (gamma-aminobutyric acid type A receptor subunit gamma2)
- GAD1 (glutamate decarboxylase 1)
- GJA1 (gap junction protein alpha 1)
- GNAI2 (G protein subunit alpha i2)
- GRM5 (glutamate metabotropic receptor 5)
- IQGAP1 (IQ motif containing GTPase activating protein 1)
- IRS1 (insulin receptor substrate 1)
- ITGB1 (integrin subunit beta 1)
- KIR3DL1 (killer cell immunoglobulin like receptor, three Ig domains and long cytoplasmic tail 1)
- KRT18 (keratin 18)
- MAPT (microtubule associated protein tau)
- MET (MET proto-oncogene, receptor tyrosine kinase)
- MYBPC3 (myosin binding protein C3)
- NREP (neuronal regeneration related protein)
- NRIP1 (nuclear receptor interacting protein 1)
- NSF (N-ethylmaleimide sensitive factor, vesicle fusing ATPase)
- NUMB (NUMB endocytic adaptor protein)
- OCLN (occludin)
- OPRD1 (opioid receptor delta 1)
- OPRM1 (opioid receptor mu 1)
- PKD2 (polycystin 2, transient receptor potential cation channel)
- PPP1R14A (protein phosphatase 1 regulatory inhibitor subunit 14A)
- PRKCE (protein kinase C epsilon)
- PRKD1 (protein kinase D1)
- PRKD2 (protein kinase D2)
- RAB11A (RAB11A, member RAS oncogene family)
- RAB5A (RAB5A, member RAS oncogene family)
- RPS6KB2 (ribosomal protein S6 kinase B2)
- SLC4A3 (solute carrier family 4 member 3)
- SLC6A2 (solute carrier family 6 member 2)
- STAT3 (signal transducer and activator of transcription 3)
- TICAM2 (TIR domain containing adaptor molecule 2)
- TJP1 (tight junction protein 1)
- TNNI3 (troponin I3, cardiac type)
- TRPV1 (transient receptor potential cation channel subfamily V member 1)
- UGT1A7 (UDP glucuronosyltransferase family 1 member A7)

Link: http://www.ncbi.nlm.nih.gov/gene/5581
